# aryl sulfotransferase activity

Organism: Bos taurus
Source: Gene Ontology annotations
Aspect: molecular function
Evidence codes: IBA biological aspect of ancestor; IDA direct assay; IEA electronic annotation; ISS sequence or structural similarity

Catalysis of the reaction: 3'-phosphoadenosine 5'-phosphosulfate + a phenol = adenosine 3',5'-bisphosphate + an aryl sulfate.

Genes annotated directly (5):
- SULT1C3 (sulfotransferase family, cytosolic, 1C, member 3): enables, IBA; IEA
- SULT1A1 (sulfotransferase family, cytosolic, 1A, phenol-preferring, member 1): enables, IEA; ISS; IBA
- SULT1E1 (sulfotransferase family 1E member 1): enables, IEA; IBA
- SULT1D1 (sulfotransferase family 1D member 1): enables, IBA; IEA
- SULT1B1 (sulfotransferase family 1B member 1): enables, IDA PMID:25539458; IEA; IBA

Genes annotated directly: enables, IEA (6):
- LOC783020 (sulfotransferase family, cytosolic, 1C, member 4)
- LOC514658 (sulfotransferase 2A1)
- LOC100300896 (sulfotransferase 1C4)
- SULT1C2 (sulfotransferase family 1C member 2)
- SULT2A1 (sulfotransferase family 2A member 1)
- SULT2B1 (sulfotransferase family 2B member 1)

Identifier: GO:0004062
Synonyms: aryl sulphotransferase activity
Parent terms: is a sulfotransferase activity
